Organism: Homo sapiens
Source: miEAA, Cellular miRNAome Highly expressed mature

microRNAs (11):
- hsa-miR-30a-5p
- hsa-miR-127-3p
- hsa-miR-143-3p
- hsa-miR-100-5p
- hsa-miR-22-3p
- hsa-miR-21-5p
- hsa-miR-26a-5p
- hsa-miR-99b-5p
- hsa-miR-27a-3p
- hsa-miR-181a-5p
- hsa-let-7a-5p

microRNA set: Highly expressed in Fibroblast ventricular cardiac
